Organism: Drosophila melanogaster
Source: FlyBase gene groups

Members (8):
- ash2 (absent, small, or homeotic discs 2)
- Cfp1 (CXXC finger protein 1)
- Dpy-30L1 (Dpy-30-like 1)
- Hcf (Host cell factor)
- Rbbp5 (Retinoblastoma binding protein 5)
- Set1 (SET domain containing 1)
- Wdr82 (WD repeat domain 82)
- wds (will die slowly)

Gene group: Compass complex (COMP)
Identifier: FBgg0000296
Parent terms: subgroup of Compass-type complexes (COMP-C)
